# Nuclear RNA-directed RNA polymerase complex

Organism: Homo sapiens
Source: Enrichr library Jensen COMPARTMENTS
Set type: proteins located in a subcellular compartment
Resource: http://compartments.jensenlab.org/

Genes (28):
- ABCC8 (ATP binding cassette subfamily C member 8)
- AGO1 (argonaute RISC component 1)
- APPL1 (adaptor protein, phosphotyrosine interacting with PH domain and leucine zipper 1)
- AVPR2 (arginine vasopressin receptor 2)
- CFTR (CF transmembrane conductance regulator)
- CPSF4 (cleavage and polyadenylation specific factor 4)
- DDX47 (DEAD-box helicase 47)
- DICER1 (dicer 1, ribonuclease III)
- GNL3 (G protein nucleolar 3)
- KCNH2 (potassium voltage-gated channel subfamily H member 2)
- LDLR (low density lipoprotein receptor)
- MAN2B1 (mannosidase alpha class 2B member 1)
- NPR1 (natriuretic peptide receptor 1)
- NR2F1 (nuclear receptor subfamily 2 group F member 1)
- P4HTM (prolyl 4-hydroxylase, transmembrane)
- PHC3 (polyhomeotic homolog 3)
- PIWIL1 (piwi like RNA-mediated gene silencing 1)
- PIWIL4 (piwi like RNA-mediated gene silencing 4)
- PTER (phosphotriesterase related)
- RARA (retinoic acid receptor alpha)
- RPLP1 (ribosomal protein lateral stalk subunit P1)
- RSU1 (Ras suppressor protein 1)
- SLC1A5 (solute carrier family 1 member 5)
- SSR1 (signal sequence receptor subunit 1)
- SUMO1 (small ubiquitin like modifier 1)
- TAF8 (TATA-box binding protein associated factor 8)
- TERC (telomerase RNA component)
- TMEM37 (transmembrane protein 37)
